GO term: interleukin-1 receptor binding
Species: Mus musculus
Database: Gene Ontology annotations
Description: Binding to an interleukin-1 receptor.
Identifier: GO:0005149
Parent terms: is a cytokine receptor binding; is a growth factor receptor binding
Child terms with annotated genes: interleukin-1, type I receptor binding (2); interleukin-1, type II receptor binding (1)
Aspect: molecular function
Evidence codes: IDA direct assay; IEA electronic annotation; IPI physical interaction; ISO sequence orthology; ISS sequence or structural similarity

Genes annotated directly (11):
- Grin2b (glutamate receptor, ionotropic, NMDA2B (epsilon 2)): enables, ISO
- Il1rap (interleukin 1 receptor accessory protein): enables, ISO
- Il1rn (interleukin 1 receptor antagonist): enables, IEA; ISO
- Il36a (interleukin 36A): enables, IEA; ISS PMID:10744718
- Irak1 (interleukin-1 receptor-associated kinase 1): enables, IPI with Il1r1 (has input Il1r1) PMID:15292196
- Irak4 (interleukin-1 receptor-associated kinase 4): enables, IPI with Il1r1 (has input Il1r1) PMID:15292196
- Myd88 (myeloid differentiation primary response gene 88): enables, IDA PMID:10854325; ISO; IEA
- Ticam2 (TIR domain containing adaptor molecule 2): enables, ISO PMID:12721283
- Tlr5 (toll-like receptor 5): enables, ISO
- Tlr9 (toll-like receptor 9): enables, IEA; ISO
- Trip6 (thyroid hormone receptor interactor 6): enables, ISS; IEA; ISO

Genes annotated directly: enables, IEA (4):
Il36rn, Il1a, Il1f10, Il1b

Further genes annotated to more specific terms (1):
Tollip
